mesenchyme of preputial swelling
Mus musculus, Alliance of Genome Resources curated wild-type expression

Identifier: EMAPA:36475
Parent terms: part of preputial swelling
Aspect: anatomical structure

Genes expressed here (4):
- Kcnab1 (potassium voltage-gated channel, shaker-related subfamily, beta member 1): (TS21, RNA in situ) PMID:20510229
- Ptch1 (patched 1): (TS21, RNA in situ) PMID:32645357
- Osr2 (odd-skipped related 2): (TS21, RNA in situ) PMID:20510229
- Shox2 (SHOX homeobox 2): (TS21, RNA in situ) PMID:20510229
